Organism: Mus musculus
Source: UniBind robust binding sites
Method: ChIP-seq peaks with a well-placed motif match, within 1000 bases of a transcription start site; from most of the collection's experiments

Genes with a site, most supported first (762):
Nsg2, ENSMUSG00000086689, Mef2c, Ankrd55, Gm43121, Mrpl15, Gm16041, St18, ENSMUSG00000079671, Snord87, Snhg6, Gm29663, Eya1, Khdc1a, Gm16329, ENSMUSG00000085507, Khdc1b, Gm38049, ENSMUSG00000102650, ENSMUSG00000091937, Rps27a-ps1, Mstn, Gm37863, ENSMUSG00000087022, Gm973,
Icos, Gm11587, ENSMUSG00000103706, Gm28294, Gm816, Gm28387, Gm37152, Gm15371, Gm38277, ENSMUSG00000098368, Hes6, Ankmy1, ENSMUSG00000103348, ENSMUSG00000101179, ENSMUSG00000101224, Gm37676, Lemd1, Cntn2, Plekha6, Optc, Btg2, Gm38140, Gm37552, Gm28556, Lhx9,
B3galt2, Gm37749, ENSMUSG00000079138, Rgs8, ENSMUSG00000073528, ENSMUSG00000092188, Xcl1, Gpr161, Pou2f1, Adamts4, Gm37450, Cd84, Vangl2, Pea15a, Kmo, Gm15423, Gm37706, Zbtb18, Drc8, ENSMUSG00000102276, ENSMUSG00000094807, Sertad4, Hsd11b1, Fbxo30, ENSMUSG00000097007,
Rpl17-ps11, Stx11, ENSMUSG00000110958, ENSMUSG00000111447, Gm47843, Akap7, Samd3, Trdn, Gm31992, ENSMUSG00000112327, Prf1, Gm28139, ENSMUSG00000112619, Cabcoco1, Bicc1, Pcdh15, Rsph14, Ggt5, ENSMUSG00000055872, Gm16220, Agpat3, Gm47992, Hacl2, Mir1191b, Uqcc6,
Gm37908, Abtb3, 1700113H08Rik, Cradd, Gm33377, ENSMUSG00000112082, Gm34983, Gm18409, Gm47339, ENSMUSG00000088553, Cpsf6, Ifng, Gm49751, Ifngas1, ENSMUSG00000112716, ENSMUSG00000112417, Gm30539, Gm11998, Dock2, Garin3, Gm39822, Slc36a1os, Or2t46, Gm10428, Gas7,
Snord118, Gm12306, Dlg4, Scimp, Gm57849, ENSMUSG00000105756, Nufip2, Pipox, Ccl5, Ccl3, Wfdc21, ENSMUSG00000081342, Gm22883, ENSMUSG00000095969, Spag9, Ankrd40, Gm11541, Zfp652, Sp6, Neurod2, Krtap16-1, Cnp, Gm11642, Prkar1a, ENSMUSG00000075437,
ENSMUSG00000078251, 4932435O22Rik, Aanat, Gm11731, ENSMUSG00000085434, Cyth1, Rbfox3, Gm11752, Rptoros, Gm31938, ENSMUSG00000097627, Gm40271, Pdia6, Id2, ENSMUSG00000113669, Gm47733, 4933409F18Rik, Gm20208, ENSMUSG00000092653, ENSMUSG00000092931, Gm16267, Lrrn3, Gm48182, Gm34304, Gm40418,
1700031P21Rik, ENSMUSG00000112412, Mia2, Tmem229b, Ylpm1, ENSMUSG00000113940, ENSMUSG00000113249, Gm18749, Btbd7, Gm47672, Gm17032, Gm47980, Gm9661, Gm38123, Ighj1, Ighd4-1, Gm37976, Ighv9-4, ENSMUSG00000104422, Ighv1-47, Gm47514, Gm48257, Gm48375, B230303A05Rik, Gm18131,
1700092E19Rik, Mir6368, 4930519D14Rik, ENSMUSG00000085620, ENSMUSG00000113883, ENSMUSG00000114708, ENSMUSG00000114491, Gm47039, Gm33630, Gm47781, Gadd45g, ENSMUSG00000081816, ENSMUSG00000114379, Gm17750, Ssbp2, Gm4814, A630019I02Rik, ENSMUSG00000113631, F2rl2, 5330416C01Rik, Rps18-ps4, Map1b, Gm48208, Gm15288, Gm15322,
Cdc20b, Gm47776, Gm18945, Fezf2, ENSMUSG00000114586, ENSMUSG00000114937, Cfap70, Kat6b, Gm49098, Galnt15, Gm49180, Gm49302, Rnase10, Traj50, Traj49, Traj48, Traj35, Traj36, ENSMUSG00000100162, Cpne6, Shisa2, Gucy1b2, Gm17941, Msra, ENSMUSG00000114621,
Stc1, ENSMUSG00000114833, Gm30246, Diaph3, ENSMUSG00000115821, Dct, Gm49033, ENSMUSG00000095311, Gm54621, Tmtc4, Itgbl1, Plcxd3, ENSMUSG00000088133, Acot10, Cdh12, Gm38234, Trio, Dnah5, ENSMUSG00000087836, Mir599, Mir875, ENSMUSG00000105494, Gm49198, Gm19510, ENSMUSG00000097493,
Gm20740, ENSMUSG00000115784, Gm16308, Ptk2, Gm49066, Gm49553, Lncppara, ENSMUSG00000115880, B230214G05Rik, Mlc1, Pdzrn4, Zcrb1, Pphln1, Hdac7, Or8s16, Asic1, Soat2, Tfap4, Fgd4, Klhl6, Ece2, Tmem41a, Gm31814, A230028O05Rik, Tmem207,
Gmnc, 4632428C04Rik, ENSMUSG00000116570, Pigz, Gm49731, Tnk2, Kalrn, ENSMUSG00000093822, ENSMUSG00000099168, Gtpbp8, Ccdc80, ENSMUSG00000062284, Cd47, 1700022E09Rik, Epha3, Gm49658, Gm15555, Mir99ahg, ENSMUSG00000102344, ENSMUSG00000102562, Chodl, ENSMUSG00000084746, Gm2349, Krtap14, Tiam1,
Gm49613, Runx1, 1700029J03Rik, Hlcs, Synj2, Gm49717, Gm5091, Lnpep, Zfp945, Tcp11, Gm50238, Brpf3, ENSMUSG00000117301, Mdga1, ENSMUSG00000086534, Gm38099, Gm50222, Zbtb12, Sapcd1, Rcan2, Gm49901, ENSMUSG00000102212, Gm22858, Snord53, Slc8a1,
Nrxn1, Npc1, E430002N23Rik, Asxl3, Nol4, Mapre2, Syt4, ENSMUSG00000118358, Gm41708, Gpr151, Jakmip2, ENSMUSG00000098284, Gm38337, Gm50086, Gm5095, Tnfaip8, 9330117O12Rik, 2210409D07Rik, Atp8b1, Gm50352, Gm50228, Grp, ENSMUSG00000110211, ENSMUSG00000117984, ENSMUSG00000118152,
Gm50386, Gm18842, Fen1, Tmem258, Syt7, Gm28935, ENSMUSG00000118067, C730002L08Rik, Gm50376, Gm50378, Gm28228, Rpl31-ps20, Gm46644, Gm50436, 4833407H14Rik, ENSMUSG00000097636, Celf2, Gm13219, Gm17490, Il2ra, Mllt10, Carlr, Gm13337, Gm24875, Nacc2,
ENSMUSG00000085087, ENSMUSG00000089596, C230014O12Rik, Gm27197, Mir5129, Lypd6, Rnd3, Tbr1, ENSMUSG00000085029, Scn2a, Gm13627, ENSMUSG00000087043, ENSMUSG00000081257, Dhrs9, ENSMUSG00000064263, 6430710C18Rik, Gm28640, ENSMUSG00000089015, Gm14463, Pde1a, Gm13684, Ptprj, Madd, Pacsin3, Dgkz,
Gm13889, Eif3m, Pax6, Gm28492, Meis2, Spred1, Gm13982, Ccdc9b, Shf, Gm14009, 4921508D12Rik, Gpcpd1, ENSMUSG00000082849, A930019D19Rik, Cd93, Gm38221, Mir1953, ENSMUSG00000079001, Bpifb5, Rbm39, Gm14221, Gm14254, Trp53rka, Nfatc2, 4930529I22Rik,
Cass4, Lsm14b, Lime1, Myt1, Zfhx4, Sox2ot, Gm42693, Gm12532, Gm29741, Gm37646, Maml3, Gm30074, Dclk1, 4930593A02Rik, P2ry12, Gm38326, Mir8120, Sh2d2a, Efna1, Adar, Them5, Gm43465, Nhlh2, Tspan2, Gm15471,
Inka2, Atxn7l2, Gm43749, Palmd, 4930455H04Rik, Fnbp1l, Gm28543, Gar1, Mcub, Slc39a8, Gm43445, Sh3glb1, Gm43240, Gm43334, Gm10287, ENSMUSG00000086708, ENSMUSG00000088790, Fam110b, Gem, ENSMUSG00000085027, Runx1t1, Gm11844, ENSMUSG00000086017, Pou3f2, ENSMUSG00000083872,
ENSMUSG00000087049, Lingo2, Il11ra1, Atp8b5, Or13c7b, Hemgn, Coro2a, Col15a1, Frrs1l, Rgs3, Gm24234, Gm11228, Ptprd, Mir31, ENSMUSG00000085710, Gm24468, Dynlt5, Oma1, Lrp8os2, Mir761, Dmrta2, ENSMUSG00000085256, Elavl4, Agbl4, Ccdc163,
Mmachc, Cap1, ENSMUSG00000084757, Gm12968, Hpca, ENSMUSG00000077323, Gm28872, Fgr, Pafah2, Mir6403, Arhgef10l, Gm13230, Mthfr, Clcn6, Disp3, Acot7, Gm43623, ENSMUSG00000105864, Gm29066, Gm43032, Rsbn1l, Smarcd3, Insig1, Gm26608, Cnpy1,
Gm43852, Gm43791, H2af-ps1, Man2b2, ENSMUSG00000105519, Gm43426, Gm43176, 5830416I19Rik, C030018K13Rik, ENSMUSG00000082420, Gm43717, Txk, Tmprss11e, Gm42602, Gm42601, Gm2861, Prdm8, Gm35394, ENSMUSG00000089809, ENSMUSG00000089491, Slc10a6, 1700028K03Rik, 4930428O21Rik, Mir701, Gm16019,
E130006D01Rik, ENSMUSG00000104576, Wscd2, Gm42913, Cabp1, Srrm4, Cux2, Kdm2b, A930024E05Rik, Gm43413, Gm43483, Epo, Gnb2, ENSMUSG00000090873, Pilrb1, ENSMUSG00000106478, ENSMUSG00000097559, Gm43150, ENSMUSG00000107164, Gm42558, Fry, ENSMUSG00000097321, Asb4, Foxp2, ENSMUSG00000087846,
ENSMUSG00000086854, 1700012A03Rik, ENSMUSG00000060411, Mrps33, Trbv1, Gm38276, ENSMUSG00000102903, Trbv12-1, Trbv15, Trbv17, Trbd1, 2010310C07Rik, Zfp956, Gpnmb, Gm4872, Pde1c, Gm25726, Nap1l5, ENSMUSG00000106403, Rpia, Gm44235, Gm32223, Tacr1, Podxl2, 4930512J16Rik,
ENSMUSG00000045095, Lrig1, Foxp1, ENSMUSG00000088699, ENSMUSG00000097834, ENSMUSG00000098674, Lrtm2, Gm44124, Gm15856, ENSMUSG00000101191, ENSMUSG00000107896, Gm44251, Gm45063, Lmo3, Gm30524, ENSMUSG00000107985, Zfp583, Gm22649, Dll3, Gm26604, Zbtb32, Gramd1a, Gm10640, Nkg7, ENSMUSG00000087989,
Gm37620, ENSMUSG00000103663, Gm45168, Gm45169, Gm45203, Gm45206, ENSMUSG00000108861, Gm44724, Il16, ENSMUSG00000085080, Gm45222, 4930567K12Rik, Gm15412, ENSMUSG00000089259, Gm44507, Arrb1, Gm24154, Vwa3a, Gm44661, Gm23168, Atxn2l, Cln3, Apobr, Tmem265, Fbxl19,
Gm28747, D7Ertd443e, Or12j3, Gm44910, 4933430N04Rik, Coprs, Kcnu1, ENSMUSG00000110417, Dusp26, ENSMUSG00000110130, Gm38414, Gm26150, ENSMUSG00000097491, Gpm6a, ENSMUSG00000109697, Fam32a, Nwd1, Zfp827, Otud4, Gm45823, Mast1, Neto2, Mir8109, Lonp2, ENSMUSG00000099664,
ENSMUSG00000110274, ENSMUSG00000110534, Gm30606, Gm45873, Dok4, Cfap20, ENSMUSG00000109868, Ist1, Zfp821, Gm16118, Gse1, Gm26971, ENSMUSG00000097702, Cbfa2t3, Acsf3, Gm39271, 4732419C18Rik, Gm45866, Mmp27, Mir5618, ENSMUSG00000111061, Gm17571, Ilf3, Gm16164, Gm48801,
ENSMUSG00000085449, Gm27240, Gm47785, Siae, AW551984, Gramd1b, Ubash3b, 1700063D05Rik, Mir100hg, ENSMUSG00000111726, ENSMUSG00000110937, Gm30373, ENSMUSG00000110997, 4930448E22Rik, 2900052N01Rik, Ppp2r1b, Gm47957, Gm16380, Mir5710, Csk, Gm22571, Gm23344, ENSMUSG00000094411, Gm48855, Atosa,
Gfral, Ephb1, ENSMUSG00000084539, 5830418P13Rik, Gm47328, Gm29208, Shisa5, Gm34425, Gm47134, Gm35549, Mir361, Gm1720

Transcription factor: Eomes (eomesodermin)
